# molecular carrier activity

Organism: Macaca mulatta
Source: Gene Ontology annotations
Aspect: molecular function
Evidence codes: IBA biological aspect of ancestor; IEA electronic annotation

Directly binding to a specific ion or molecule and delivering it either to an acceptor molecule or to a specific location.

Genes annotated directly (2):
- MMADHC (metabolism of cobalamin associated D): enables, IBA; IEA
- ORM1 (orosomucoid 1): enables, IBA

Genes annotated directly: enables, IEA (15):
- ALB (albumin)
- CBLIF (cobalamin binding intrinsic factor)
- CD14 (CD14 molecule)
- DISP1 (dispatched RND transporter family member 1)
- GOLGA1 (golgin A1)
- LBP (lipopolysaccharide binding protein)
- MMAA (metabolism of cobalamin associated A)
- PDE6D (phosphodiesterase 6D)
- PLEKHA3 (pleckstrin homology domain containing A3)
- PLEKHA8 (pleckstrin homology domain containing A8)
- RBP2 (retinol binding protein 2)
- RBP4 (retinol binding protein 4)
- SERPINA6 (serpin family A member 6)
- STARD7 (StAR related lipid transfer domain containing 7)
- TCN2 (transcobalamin 2)

Further genes annotated to more specific terms (246):
HBG2, APOM, XPO5, HBM, ABCA4, PRELID3B, PFDN6, MTTP, ATG2A, ATP10D, RANBP17, OSBPL3, ANO4, MTCH1, OSBPL6, PTCH1, GAS1, PLSCR5, ANO3, ABCG5, EMC9, APOA1, TTC1, EMC8, DUSP16,
NUTF2, SUPT16H, TIPE3, STARD4, EMC10, CBWD3, BLTP3A, XPO4, ANKRD13C, ASF1A, IPO4, CERT1, VPS13D, PLSCR1, CDON, CIDEB, HBA, KPNA1, HBE1, ABCA9, HBQ1, CLPTM1L, IMP3, ABCA2, GLTP,
APLF, ABCA1, PEX6, RFT1, TNPO2, PFDN5, GLRX5, ABCA13, MFSD2A, COX17, ABCA3, TNPO3, ATP10A, PDCD2, ARV1, CHAF1A, ASF1B, ATOX1, PITPNA, ABCA8, TIMM10B, OSBPL2, OSBPL5, TSPO, LOC715778,
OSBPL9, PEX5, KPNA4, ATP8B2, ABCG1, SMARCAD1, SCUBE2, PHETA2, APOE, WRAP53, EMC6, VPS13C, EMC4, APOB, EMC3, VAT1, OXA1L, HBB, KPNB1, NUBPL, IPO7, SPTY2D1, ABCB4, OSBPL10, GRAMD1B,
VMP1, IPO11, NUBP2, PRELID2, PLSCR2, TMEM63B, CIDEA, HIRIP3, MYD88, CRLF1, IPO5, ESYT1, WDR35, PITPNM1, GLRX3, NPC2, OSBPL11, PFDN2, SERINC5, ATG2B, AIP, GM2A, TNPO1, PRELID1, STARD3NL,
VDAC2, IFT122, TMCO6, HBA1, PCTP, CLU, WFS1, STARD5, MB, NUP42, TTPA, PITPNB, ATG9A, NUP214, WDR19, ATP9B, OSBPL1A, APOA4, KPNA2, PFDN1, BCAP31, CETP, PARK7, BAG6, ABCA12,
NPC1L1, PEX1, KPNA3, IFT140, CCS, PLTP, ATP10B, C2CD2L, KPNA5, NASP, XPO1, ATP8B3, GET4, SNUPN, DNAJB11, ATP8B4, PRELID3A, APOA5, NGB, PLSCR3, ABCA7, TIMM10, ATP8B1, PITPNM2, GRAMD1C,
IPO9, GRAMD1A, CNTFR, OSBPL8, APOA2, ABCA5, EIF4ENIF1, XPO6, URM1, KPNA6, EMC1, MMGT1, GPR45, ATP11A, ATP11C, BLTP3B, PITPNC1, STAR, FXN, LOC100425888, COX18, IFT27, PDZD8, PLEKHJ1, BCAP29,
CDC50B, IPO8, OSBP, CDC50A, ANP32E, ATP8A2, PFDN4, ATP8A1, ISCU, XKR8, TF, MTCH2, CPTP, XPO7, TMEM41B, ANO7, EMC2, ABCA6, SERINC3, HIKESHI, OSBPL7, NFS1, PITPNM3, ATP11B, NUBP1,
ATP9A, ATG9B, ATP13A1, FGF17, VPS72, ATP7A, TIMM22, PRDM12, TRIAP1, EMC7, ANO6, GET3, VPS13A, STARD3, PLSCR4, ABCG8, NPC1, KPNA7, ABCB1, CALR, CIDEC

Identifier: GO:0140104
Parent terms: is a molecular_function
Child terms with annotated genes: lipid carrier activity (127); oxygen carrier activity (9); metallochaperone activity (14); sulfur carrier activity (2); nucleocytoplasmic carrier activity (33); protein carrier activity (65)
